dipeptide transmembrane transporter activity
Caenorhabditis elegans, Gene Ontology annotations

Enables the transfer of a dipeptide from one side of a membrane to the other. A dipeptide is a combination of two amino acids linked together by a peptide (-CO-NH-) bond.

Identifier: GO:0071916
Parent terms: is a oligopeptide transmembrane transporter activity
Aspect: molecular function
Evidence codes: IBA biological aspect of ancestor; IDA direct assay; IMP mutant phenotype

Genes annotated directly (3):
- pept-1 (Peptide transporter family 1): enables, IMP PMID:12939266; IMP PMID:15155758; IBA
- pept-2 (Peptide transporter family 2): enables, IBA
- pept-3 (Peptide transporter 3): enables, IDA PMID:10734106; IBA
